Organism: Homo sapiens
Source: Gene Ontology annotations
Aspect: cellular component
Evidence codes: IEA electronic annotation; IPI physical interaction

Genes annotated directly (2):
- CEBPA (CCAAT enhancer binding protein alpha): part of, IPI PMID:20102225
- CEBPB (CCAAT enhancer binding protein beta): part of, IPI PMID:20102225; IEA

GO term: C/EBP complex
A dimeric, sequence specific DNA-binding transcription factor complex regulating the expression of genes involved in immune and inflammatory responses. Exists at least as alpha and beta homodimeric forms. Binds to regulatory regions of several acute-phase and cytokines genes and probably plays a role in the regulation of acute-phase reaction, inflammation and hemopoiesis. The consensus recognition site is 5'-T[TG]NNGNAA[TG]-3'. Transcription factor activity is inhibited by binding of CHOP forming heterodimers with alternative transcription factor activities.
Identifier: GO:1990647
Synonyms: C/EBP homodimer complex; C/EBP transcription factor complex
Parent terms: is a RNA polymerase II transcription regulator complex
